Organism: Bos taurus
Source: Gene Ontology annotations
Aspect: biological process
Evidence codes: IEA electronic annotation

Genes annotated directly (1):
- ADARB1 (adenosine deaminase RNA specific B1): involved in, IEA

Further genes annotated to more specific terms (9):
A1CF, ADAR, ADARB2, ADAT2, AICDA, APOBEC1, APOBEC2, APOBEC3H, RBM47

GO term: base conversion or substitution editing
Any base modification or substitution events that result in alterations in the coding potential or structural properties of RNAs as a result of changes in the base-pairing properties of the modified ribonucleoside(s).
Identifier: GO:0016553
Synonyms: base conversion/substitution editing
Parent terms: is a RNA modification
Child terms with annotated genes: adenosine to inosine editing (4); cytidine to uridine editing (6)
